Organism: Homo sapiens
Source: Enrichr library Rare Diseases GeneRIF Gene Lists
Set type: genes associated with a disease
Resource: https://www.ncbi.nlm.nih.gov/gene/about-generif

Genes (14):
- PDE10A (phosphodiesterase 10A)
- RAPGEF4 (Rap guanine nucleotide exchange factor 4)
- PSEN1 (presenilin 1)
- ADORA2A (adenosine A2a receptor)
- HPRT1 (hypoxanthine phosphoribosyltransferase 1)
- PRPS1 (phosphoribosyl pyrophosphate synthetase 1)
- DRD5 (dopamine receptor D5)
- MIR181A1 (microRNA 181a-1)
- PRTFDC1 (phosphoribosyl transferase domain containing 1)
- TH (tyrosine hydroxylase)
- RAPGEF3 (Rap guanine nucleotide exchange factor 3)
- NKPD1 (NTPase KAP family P-loop domain containing 1)
- APP (amyloid beta precursor protein)
- HTR1A (5-hydroxytryptamine receptor 1A)

Set: Lesch Nyhan syndrome
